SPIB (Spi-B transcription factor)
Homo sapiens, ChEA3 tissue library, breast

Content: genes co-expressed with the factor in samples of this tissue

Co-expressed genes (300):
RP11-566K19.12, RP11-386I23.1, PAPLN, CICP27, TSGA13, KIN, AMD1P4, CNDP1, FAM74A4, RP11-347C12.3, CDH15, PDE6A, INSL3, ZNF157, PRSS27, KCNB2, TPTE2P6, CR769776.3, HSH2D, PNLIPP1, RP11-222O23.1, CSDC2, SLC17A6, PHB1P20, EEF1GP3,
SEPTIN14P19, FAM166AP6, KCNH3, NOL4, ANKK1, SLC22A14, AC096582.8, CLBA1, TRPC6P1, RP11-399F4.1, BMP10, OR2J1, AC018442.1, SIGLEC31P, ADAD1P2, RP5-1046G13.2, NBPF7P, OR4R2P, UBTFL7, CUX2P1, RP11-402L1.12, OR6K5P, CICP20, RP1-249C1.1, RP11-505K1.1,
GMCL2, RP11-185H22.1, ZNF402P, AC062022.1, CYCSP23, RP5-859I17.3, SF3A3P2, CTD-2342I9.1, CHST13, AC011998.2, CTAGE16P, RP11-155N3.4, AMHR2, RP11-510P12.1, OR1E2, AC114755.3, RPSAP67, AC073135.8, CICP6, RPL12P14, CTB-23I7.3, TMCC1P1, IGKV1OR2-11, IGKV1OR2-9, AC004129.7,
NDUFB4P9, SLC20A1P2, RP1-172N19.1, OR4R1P, RP11-156F23.2, RP11-758M4.3, FABP5P6, SLC5A10, FXYD6P3, IGLV3-2, RP11-70K10.2, RP11-766F14.2, SRGNP1, EXD3, TIMM9P3, CICP1, RP11-307N16.7, IGLVV-66, GS1-541M1.2, RP5-905H7.10, UGT1A11P, AC092718.1, B3GALNT1P1, RP6-166C19.22, RP11-81M19.3,
RP11-513D4.1, RP1-263J7.2, FAM90A16, MROH2A, RP13-77O11.11, MTND3P2, IGLVIV-66-1, SLC20A1P3, RP11-704M14.2, PHB1P7, ADH5P2, RP1-321E8.4, RP11-231E6.3, CLDN34, RP6-149D17.1, RP11-592H6.3, AC009238.6, RPL35AP32, CTD-2108O9.4, RP11-19J5.1, CDC50CP, WBP2P1, FAM3B, IMP3P2, RP3-344J20.3,
RP4-555N2.4, MRPS16P1, OR2L9P, FER1L6, PRAMEF35P, ODF4, RP11-403I13.10, AC006390.4, SLC9B1P3, MTHFD2P5, IL25, ABCD1P3, SSX8P, CTD-2022H16.1, RP11-790J24.2, LYPLA2P3, RP11-529A4.7, SRPK2P1, OR5K4, OR4D10, MAP2K6, OR7E29P, LYPD6B, ABI3, NEPNP,
RP11-583F24.7, RP11-265D19.8, OR4T1P, SCG5, CTBP2P7, RP3-382I10.3, AC005730.2, RP11-723O4.6, CDRT15P2, KIRREL2, RPL12P31, AC005741.2, RP11-313C15.2, RP11-989E6.13, SLC9B1P4, MYCBPAP, RP11-674E16.1, AP000867.14, GKN2, DTNBP1, BTF3P15, HOMER2P2, RP4-799G3.2, ANKS4B, RP11-325K19.3,
ST13P16, HES5, OR10Q1, TAS2R38, RPL7P49, RP11-23J9.3, RP11-776A13.2, RP11-528A4.3, AC005178.1, TEKT5, RP11-794C22.2, IGHVII-43-1D, PRAMEF30P, SGK2, CICP24, PDCL2, RPL23AP52, CICP9, RP11-466J24.1, RP13-228J13.9, ATXN3L, HCG9P5, AC103563.2, HOGA1, DCDC2B,
DIAPH1, ELOCP33, CTSLP8, BCL2L15, HSPA8P13, PRPH2, FABP5P1, ZNF320, KLHL17, TMEM82, TLCD2, CH17-13I23.1, PDE1B, ANKUB1, VDAC1P4, OR5D15P, AC079395.1, SLC68A1, RPL9P5, IGHV3OR15-7, OR7E99P, CTD-2060F24.1, PNMA6B, FOXO1B, IGBP1P4,
RP11-640N20.6, RP11-83M16.4, AKAP17BP, TMEM132E, WNT9B, ZNF844, CYP4F12, NTAN1P3, CTB-159G17.3, RAB28P1, CTD-2290C23.2, RP11-480I12.9, EXTL3, KIFAP3, OR13Z2P, ARHGAP23P1, TMEM130, TRIM51EP, LRRC27, RP11-553E24.1, RPL30P11, GTF2IP11, RP11-56P9.10, OR2W2P, RP11-227H15.7,
RP3-407E4.3, LGALS9B, YBX1P5, RP11-401G5.1, RP11-548K12.8, RP11-293B7.1, RP11-92C4.4, OOEP, KRT90P, SAXO2, RP11-529A4.12, DNLZ, CTD-2651C21.3, RP11-411B10.4, CD163L1, ZNF556, KRT19P2, KCNK5, MYL6P1, OR13A1, BCL2L12P1, LRRN4CL, RPS12P24, RPS27P20, CDRT15L2,
CCL23, RP11-632K21.6, NKAP, PRAMEF12, ZNF774, TMEM132C, CSF2RA, IL36A, NPY6RP, KPNA7, AGBL1, ARF4P2, APOC4, NTRK3, RP11-709A23.2, KRT18P18, RPL35AP30, NANOGP1, TNNI3, RP11-114H24.2, MAST1, GEMIN6, RPP14, SPDYE14, RP11-111A24.2
